Organism: Homo sapiens
Source: KEA3, prePPI library
Content: binding partners predicted by PrePPI

Interacting proteins (372):
PRKAR2B ATG101 MAP2K1 APP PAK4 ATG14 TNRC6A EP300 PRKCD GLIS3 YWHAE PIM3 PRKCE MAP3K2 CCND1 DAP STK25 PRKG1 HDAC1 MAP2K3 SIRT1 GAS7 PHKG1 PRKCI FOS
PRKG2 SGK3 RARA TRAF6 ATG9A WNK2 SOCS3 MYLK WASL STAT3 PDPK1 NCK2 TRIM28 MKNK2 ASNS MAP3K1 BECN1 NOTCH2 HSP90AB1 LIMK2 STAT5A CAMK2G NBR1 CAMK1D PRKCA
CDK18 MAPK8IP3 PSKH1 NFKBIA ATG5 BRCA1 LATS2 ULK1 VDR EGFR NEK3 ESPN PLK1 STAT5B KSR1 HCK CCNG1 PNCK CDK1 DYRK4 PRKD3 CAMK2D CCNA2 PIM1 CCND3
HIPK3 RPS6KA4 RB1CC1 DYRK1B KIT SIK1 SMAD3 PTK6 ANKK1 STK32B EPHA2 BTK MAP3K13 TP53 PKN1 BCAR1 DYRK1A MAP2K7 RPS6KB1 INPPL1 STK36 ABL1 CDK2 PKN3 DDX3X
BUB1B MAX CDK9 NEDD9 PRKCG NUAK1 ARHGEF18 ATG12 SGK2 RPS6KA2 ABL2 RPS6KA1 ERBB2 CEBPA PSKH2 PAK5 YWHAQ PDPK2P CSNK2A1 LRRK2 RASA1 MAST3 ATG16L1 EIF2AK4 FGFR4
CCNE1 SNRK PRKD1 ATG13 TRIB3 FOSL1 PIK3R4 INHBB MARK4 MAP3K12 NPC1 TTBK2 HIPK2 ITK MAP1LC3A FGFR3 FBXW11 BMPR2 SREBF1 CSNK1E SFN STK24 TTK ACVR1 LRRK1
CAV1 JUN CTNNB1 NEK4 ILK TRIB2 CAMK2A DCLK3 SRPK1 CASP3 NEK9 YWHAZ RELA SRC DAPK1 RAD23B GSK3B TESK2 HSP90AA1 PLCG2 PLK5 TEC CDC42BPG YWHAB ROCK1
TTBK1 TBCK PRKD2 MAP3K14 STK4 RPS6KA5 MAP3K10 DCLK2 JAK2 GSK3A MAP3K8 MYO3B STK32C STK33 NEK8 STK40 LATS1 MAP3K4 BCL3 STAT1 RND1 EIF2AK2 PRKAB1 NRBP2 RIPK2
IKBKB PTK2B ERBB4 CHUK ALK STK11 MAPK6 ATG9B IRAK1 SIN3A FES PRKAA2 BRAF NFKBID CAMKK1 CDK11B SH2B2 PRKACB NFKB1 PRKX ROCK2 MAP3K7 KSR2 GRB2 RHOF
TGFBR2 AURKA PRKAR1B CAMKK2 CBX4 CCNF NCK1 LYN SPHK1 GRK2 STRADB ATG4C MAP4K2 AKT2 CRK CDKL2 TGFBR1 OXSR1 SLK SQSTM1 SI SCYL2 MAP4K1 RND3 RAC1
WAS JAK1 CUL3 MAPK8IP1 CDKN2A NRBP1 ACTN4 PLK3 PPARGC1A CSK ESR1 MAPK14 DAPK3 GNAI2 CDC42BPA SGK1 PHKG2 HDAC6 SMAD2 NTRK1 PRKCB IKBKE ARAF ALB DAPK2
ADM MARK3 TAOK2 CDK5R1 LIMK1 PRKACG CDK13 NLK PRKACA SMAD4 MATK PRKAR1A IGF1R RPS6KA3 MYLK2 PDGFRB CDC37 PRKCQ STK26 GRK5 RND2 EZR NOTCH1 CAMK1 YWHAH
NPM1 PAK2 BMX PRKAR2A BAG3 MAP3K5 FGFR2 MAST4 SOX2 ABI1 CDC42BPB MAST2 RIPK3 MTOR PAK1 HSPA5 TRIB1 MAP4K3 MAPK1 AXL BARD1 STK38L KALRN CDKN1A MAP3K11
AKT1 NEK6 LTK VCAM1 VASP FLNA RAF1 CSNK1D RIPK1 PIK3R2 YWHAG ATM SIK2 RHOA CDK5 FGFR1 CDC42 MKNK1 SPEG BTRC RPS6KB2 MARK2 PRKCZ TSSK6 ELAVL1
ERBB3 INSR PSEN1 MAPKAPK5 CSNK2A2 CSNK1A1 MAP3K3 MAPKAPK2 FYN LDHA SYK MAP3K20 CCNB1 JAK3 CDKN2B MAPK3 CTSV CLN3 RPS6KA6 PLK2 MASTL PRKAA1

Kinase: NUAK2 (NUAK family kinase 2)
